# Organizing pneumonia

Organism: Homo sapiens
Source: Human Phenotype Ontology gene annotations

Organizing pneumonia manifests as a histologic pattern characterized by loose plugs of connective tissue in the airspaces and distal airways. Interstitial inflammation and fibrosis are minimal or absent. Cryptogenic organizing pneumonia, or COP, is a distinctive clinical disorder among the idiopathic interstitial pneumonias, but the histologic pattern of organizing pneumonia is encountered in many different situations, including pulmonary infection, hypersensitivity pneumonitis, and collagen vascular diseases. Airspace consolidation is the cardinal feature of organizing pneumonia on chest radiographs and CT scans. In COP, the distribution is typically subpleural and basal and sometimes bronchocentric. Other manifestations of organizing pneumonia include groundglass opacity, tree-in-bud pattern, and nodular opacities.

Genes with this phenotype in their diseases (1):
- B2M (beta-2-microglobulin): hypoproteinemia, hypercatabolic (OMIM:241600, 1/2)

Identifier: HP:0033670
Parent terms: is a Abnormal pulmonary thoracic imaging finding
